# Bub3 (BUB3 mitotic checkpoint protein)

Organism: Mus musculus
Source: TFLink, small- and large-scale evidence

Targets (1):
- Apod (apolipoprotein D)
